potassium ion transport (GO:0006813)
Caenorhabditis elegans, WormEnrichr library GO Biological Process GeneRIF Predicted zscore

Set type: genes predicted for the term from their co-expression with genes already linked to it

Genes (200):
ptl-1, gbb-1, H10E21.5, unc-18, cmk-1, nssp-70, tmc-1, arcp-1, lin-2, B0198.3, sul-2, nlg-1, ptp-3, nca-2, lge-1, ckr-2, T13H5.1, unc-80, unc-104, mig-39, apt-9, aat-5, lin-14, syd-1, egl-2,
klp-4, mfsd-6, sipa-1, T28D6.5, gpcp-1, tpa-1, olrn-1, glb-25, ilcr-1, nep-21, C26D10.6, pde-4, ZC581.9, tom-1, F19C6.3, gpa-7, nep-26, kin-2, pghm-1, hda-4, ubc-17, pde-1, nrx-1, jip-1, C29H12.6,
kvs-3, unc-7, plc-1, lgc-56, F54E4.3, dlk-1, madd-4, Y73F8A.5, abts-3, sbt-1, F10E7.9, clip-1, unc-1, rpy-1, glr-5, exc-7, rimb-1, daf-5, cha-1, scd-2, unc-64, marc-5, unc-10, unc-41, unc-25,
exp-2, unc-36, dyc-1, mgl-3, Y54G2A.26, jnk-1, bug-1, kin-29, sad-1, tag-180, grk-2, saeg-1, lad-2, trp-2, npr-2, gfrl-1, twk-17, rgs-6, unc-103, dmsr-8, qui-1, camt-1, dop-2, cfi-1, slo-2,
ncx-4, H11E01.3, W05H12.1, rbf-1, lec-3, inx-1, rhgf-1, unc-77, T12A7.2, frpr-9, cest-19, gbb-2, shl-1, gar-2, daf-37, kcnl-1, fmil-1, unc-73, snt-4, twk-2, F21D12.3, srsy-2, tyra-3, unc-53, DH11.5,
glc-3, ZK265.7, ceh-18, tbc-16, frm-3, unc-79, cpna-5, unc-13, cab-1, lim-9, dmsr-1, acy-1, clh-2, prhg-1, lgc-39, hif-1, rab-3, gar-1, F28E10.1, K05F1.6, dop-5, nep-2, ptp-1, nrsn-1, ccb-1,
sol-1, mgl-2, egl-21, pitp-1, eat-4, unc-43, slo-1, trk-1, mec-1, dyn-1, acy-2, lev-10, F32B5.7, C03H5.6, egl-8, kcc-2, unc-58, cdka-1, atln-2, dgk-1, dgk-3, plx-2, flp-1, unc-9, egl-19,
pll-1, egl-10, T28D6.4, tax-6, jph-1, ncs-2, mpz-1, frm-8, ida-1, seb-3, F54G2.1, aex-3, zfh-2, unc-49, dgk-5, unc-31, pdfr-1, Y9C2UA.1, unc-2, cal-4, nhr-1, amt-3, kin-1, nep-11, unc-14
